Organism: Bos taurus
Source: Gene Ontology annotations
Aspect: molecular function
Evidence codes: IBA biological aspect of ancestor; IDA direct assay; IEA electronic annotation

Genes annotated directly (4):
- PDYN (prodynorphin): enables, IBA
- PNOC (prepronociceptin): enables, IBA
- CDC42EP2 (CDC42 effector protein 2): enables, IEA
- PENK (proenkephalin): enables, IDA PMID:31350433; IBA

GO term: opioid peptide activity
Naturally occurring peptide that is an opioid (any non-alkaloid having an opiate-like effect that can be reversed by naloxone or other recognized morphine antagonist). These include Leu- and Met-enkephalin, dynorphin and neoendorphin, alpha, beta, gamma and delta endorphins formed from beta-lipotropin, various pronase-resistant peptides such as beta casamorphin, and other peptides whose opiate-like action seems to be indirect.
Identifier: GO:0001515
Parent terms: is a receptor ligand activity
